Organism: Homo sapiens
Source: miEAA, miRPathDB GO Biological process mature

microRNAs (5):
- hsa-miR-1179
- hsa-miR-153-3p
- hsa-miR-21-5p
- hsa-miR-4467
- hsa-miR-9-5p

microRNA set: negative regulation of CD4-positive alpha-beta T cell differentiation
